# UMP biosynthetic process

Organism: Aspergillus nidulans FGSC A4
Source: Gene Ontology annotations
Aspect: biological process
Evidence codes: IBA biological aspect of ancestor

The chemical reactions and pathways resulting in the formation of UMP, uridine monophosphate.

Genes annotated directly (1):
- ANIA_00919 (uncharacterized protein): involved in, IBA

Further genes annotated to more specific terms (6):
- pyrG (orotidine-5'-phosphate decarboxylase pyrG)
- ANIA_10131 (dihydroorotase)
- ANIA_05909 (protein pyrE)
- pyrABCN
- ANIA_05884 (orotate phosphoribosyltransferase pyrF)
- ANIA_07502 (uridine kinase family protein)

Identifier: GO:0006222
Synonyms: UMP anabolism; UMP biosynthesis; UMP formation; UMP synthesis
Parent terms: is a pyrimidine ribonucleoside monophosphate biosynthetic process; is a pyrimidine ribonucleotide biosynthetic process; is a UMP metabolic process
Child terms with annotated genes: 'de novo' UMP biosynthetic process (5); UMP salvage (1)
